Organism: Bos taurus
Source: Gene Ontology annotations
Aspect: biological process
Evidence codes: IBA biological aspect of ancestor; IEA electronic annotation; ISS sequence or structural similarity

Genes annotated directly (4):
- ANP32A (acidic nuclear phosphoprotein 32 family member A): involved in, ISS; IBA
- CITED1 (Cbp/p300 interacting transactivator with Glu/Asp rich carboxy-terminal domain 1): involved in, ISS
- ANP32B (acidic nuclear phosphoprotein 32 family member B): involved in, ISS
- RSRC1 (arginine and serine rich coiled-coil 1): involved in, ISS

Genes annotated directly: involved in, IEA (20):
- RANBP17 (RAN binding protein 17)
- A0AAA9RWW7
- LOC132346044 (GTP-binding nuclear protein Ran-like)
- NUP155 (nucleoporin 155)
- NXT2
- NXT1
- G5E619
- RAN (RAN, member RAS oncogene family)
- NUP58 (nucleoporin 58)
- XPO1 (exportin 1)
- NUP98 (nucleoporin 98 and 96 precursor)
- XPO7 (exportin 7)
- RANBP1 (RAN binding protein 1)
- NUP160 (nucleoporin 160)
- NUP205 (nucleoporin 205)
- NUTF2
- NDC1 (NDC1 transmembrane nucleoporin)
- NUP88 (nucleoporin 88)
- XPOT (exportin for tRNA)
- NUP35 (nucleoporin 35)

Further genes annotated to more specific terms (116):
NXF1, RBM33, IPO9, TNPO1, KPNA7, SEC13, HIKESHI, APPL2, NUP93, NCBP1, THOC3, DDX19A, LOC615581, ELAVL1, BCL3, PKD1, ZC3H11D, POLDIP3, NCBP3, NMD3, NUP107, SRSF3, IPO7, TGFB1, EGR2,
KPNA1, NUP214, TRAF3IP2, XPO6, IPO5, SDAD1, XPO4, XPO5, IPO11, NXF2, FAM53C, KPNA6, ENY2, MCM3AP, STRADB, IPO8, IPO13, MMP12, THOC6, KPNB1, RANBP3L, THOC7, GLE1, MAGOH, HEATR3,
LSG1, KPNA4, NUP153, CHP1, RAE1, ATF2, EIF4A3, KPNA2, LTV1, IPO4, TNPO3, BUD23, E1BCL3, TERT, NUP188, STAT3, NEMF, NOTCH1, LOC132344734, DDX39B, PRICKLE1, NUP85, RANGAP1, TPR, NPM1,
SIRT6, FYTTD1, STRADA, THOC5, RANBP2, NCBP2, RPS15, E2F3, RITA1, EIF6, PHAX, THOC2, PABPN1, HNRNPA1, RBM15B, NUP50, TNPO2, DDX25, NXF3, THOC1, POM121C, PCID2, LZTS2, AKIRIN2, SEM1,
FMR1, LOC785244, KPNA5, CDKN1A, ATXN1, RANBP3, HNRNPA2B1, ALYREF, CSE1L, SNUPN, NUP62, NUP133, SFN, SARNP, SPRN, EIF4E

GO term: nucleocytoplasmic transport
The directed movement of molecules between the nucleus and the cytoplasm.
Identifier: GO:0006913
Parent terms: is a nuclear transport
Child terms with annotated genes: nuclear export (92); import into nucleus (57)
